Organism: Homo sapiens
Source: Harmonizome dataset HMDB Metabolites of Enzymes
Set type: metabolite
Association: protein-metabolite associations by manual literature curation
Measurement: association by literature curation

Genes (34):
- APOA1 (apolipoprotein A1)
- APOA4 (apolipoprotein A4)
- APOA5 (apolipoprotein A5)
- APOB (apolipoprotein B)
- APOC3 (apolipoprotein C3)
- APOE (apolipoprotein E)
- CD36 (CD36 molecule (CD36 blood group))
- CEL (carboxyl ester lipase)
- CES1 (carboxylesterase 1)
- CETP (cholesteryl ester transfer protein)
- CPT1A (carnitine palmitoyltransferase 1A)
- CPT1B (carnitine palmitoyltransferase 1B)
- CPT2 (carnitine palmitoyltransferase 2)
- DGAT1 (diacylglycerol O-acyltransferase 1)
- DGAT2 (diacylglycerol O-acyltransferase 2)
- LIPA (lipase A, lysosomal acid type)
- LIPC (lipase C, hepatic type)
- LIPE (lipase E, hormone sensitive type)
- LIPF (lipase F, gastric type)
- LIPG (lipase G, endothelial type)
- LPL (lipoprotein lipase)
- MGLL (monoglyceride lipase)
- MOGAT1 (monoacylglycerol O-acyltransferase 1)
- MOGAT2 (monoacylglycerol O-acyltransferase 2)
- MOGAT3 (monoacylglycerol O-acyltransferase 3)
- MTTP (microsomal triglyceride transfer protein)
- P4HB (prolyl 4-hydroxylase subunit beta)
- PLB1 (phospholipase B1)
- PNLIP (pancreatic lipase)
- PNLIPRP1 (pancreatic lipase related protein 1)
- PNLIPRP2 (pancreatic lipase related protein 2 (gene/pseudogene))
- PNPLA3 (patatin like domain 3, 1-acylglycerol-3-phosphate O-acyltransferase)
- PNPLA4 (patatin like domain 4, phospholipase and triacylglycerol lipase)
- SLC27A1 (solute carrier family 27 member 1)

Gene set: TG(22:4(7Z,10Z,13Z,16Z)/18:0/20:4(8Z,11Z,14Z,17Z))
Link: http://www.hmdb.ca/metabolites/HMDB54671
